Phase 4 - resting membrane potential
Rattus norvegicus, Reactome, Enrichment Map gene sets

Identifier: R-RNO-5576886.1
Note: members projected from human orthologs

Genes (17):
Kcnj12 Kcnj14 Kcnj2 Kcnj4 Kcnk1 Kcnk10 Kcnk12 Kcnk13 Kcnk15 Kcnk16 Kcnk18 Kcnk2 Kcnk4 Kcnk5 Kcnk6 Kcnk7 Kcnk9
